Organism: Homo sapiens
Source: miEAA, GO Annotations indirect mature

microRNAs (647):
hsa-miR-4633-3p, hsa-miR-4708-5p, hsa-miR-885-3p, hsa-miR-6891-5p, hsa-miR-1292-3p, hsa-miR-302a-3p, hsa-miR-6516-5p, hsa-miR-548x-5p, hsa-miR-548t-5p, hsa-miR-106b-5p, hsa-miR-6776-5p, hsa-miR-216b-3p, hsa-miR-6513-5p, hsa-miR-876-3p, hsa-miR-519b-5p, hsa-miR-92a-3p, hsa-miR-5699-5p, hsa-miR-7703, hsa-miR-6742-3p, hsa-miR-100-5p, hsa-miR-4425, hsa-miR-1248, hsa-miR-4661-3p, hsa-miR-519c-5p, hsa-miR-518e-5p,
hsa-miR-24-3p, hsa-miR-29c-3p, hsa-miR-4664-5p, hsa-miR-548ay-5p, hsa-miR-3612, hsa-miR-3616-3p, hsa-miR-3118, hsa-miR-4643, hsa-miR-519d-3p, hsa-miR-494-3p, hsa-miR-195-5p, hsa-miR-4303, hsa-miR-4666a-3p, hsa-miR-6754-5p, hsa-miR-197-3p, hsa-miR-340-5p, hsa-miR-4637, hsa-miR-1271-5p, hsa-miR-520b-3p, hsa-miR-26a-5p, hsa-miR-654-5p, hsa-miR-96-5p, hsa-miR-25-3p, hsa-miR-342-3p, hsa-miR-7107-5p,
hsa-miR-4720-3p, hsa-miR-301a-3p, hsa-miR-6817-5p, hsa-miR-17-3p, hsa-miR-93-5p, hsa-miR-892b, hsa-miR-4693-3p, hsa-miR-548d-5p, hsa-miR-340-3p, hsa-miR-6730-3p, hsa-miR-92b-3p, hsa-miR-372-3p, hsa-miR-1255b-5p, hsa-miR-4656, hsa-miR-6829-5p, hsa-miR-6731-5p, hsa-miR-326, hsa-miR-556-5p, hsa-miR-5694, hsa-miR-6499-3p, hsa-miR-7111-5p, hsa-miR-6733-5p, hsa-miR-4521, hsa-miR-5197-3p, hsa-miR-4675,
hsa-miR-576-3p, hsa-miR-548e-5p, hsa-miR-455-3p, hsa-miR-6744-5p, hsa-miR-4756-3p, hsa-miR-193b-3p, hsa-miR-4421, hsa-miR-4795-5p, hsa-miR-4498, hsa-miR-518c-5p, hsa-miR-28-5p, hsa-let-7d-5p, hsa-miR-548o-5p, hsa-miR-15b-3p, hsa-miR-3202, hsa-miR-3672, hsa-miR-4524b-5p, hsa-miR-877-5p, hsa-miR-4649-5p, hsa-miR-211-5p, hsa-miR-520c-3p, hsa-miR-4514, hsa-miR-520d-3p, hsa-miR-766-3p, hsa-miR-6835-3p,
hsa-miR-3976, hsa-miR-7845-5p, hsa-miR-4516, hsa-miR-1276, hsa-miR-519a-5p, hsa-miR-651-3p, hsa-miR-5698, hsa-miR-6893-5p, hsa-miR-424-5p, hsa-miR-890, hsa-miR-6797-5p, hsa-miR-1-3p, hsa-miR-8089, hsa-miR-615-3p, hsa-miR-6764-3p, hsa-miR-7849-3p, hsa-miR-6133, hsa-miR-34a-5p, hsa-miR-8054, hsa-miR-5589-3p, hsa-miR-3153, hsa-miR-183-5p, hsa-miR-4306, hsa-miR-1468-3p, hsa-miR-1228-3p,
hsa-miR-448, hsa-miR-646, hsa-miR-6770-5p, hsa-miR-4672, hsa-miR-3179, hsa-miR-1263, hsa-miR-1297, hsa-miR-3160-3p, hsa-miR-4756-5p, hsa-miR-5010-5p, hsa-miR-3678-3p, hsa-miR-548ab, hsa-miR-3613-3p, hsa-miR-5683, hsa-miR-4725-5p, hsa-miR-219a-1-3p, hsa-miR-5001-5p, hsa-miR-4422, hsa-miR-2114-3p, hsa-miR-545-3p, hsa-let-7g-3p, hsa-miR-5692b, hsa-miR-548z, hsa-miR-1262, hsa-miR-106a-5p,
hsa-miR-6781-3p, hsa-miR-6855-5p, hsa-miR-1199-3p, hsa-miR-625-5p, hsa-miR-2467-3p, hsa-miR-16-1-3p, hsa-miR-26b-5p, hsa-miR-7706, hsa-miR-152-3p, hsa-miR-3147, hsa-miR-324-3p, hsa-miR-374a-5p, hsa-miR-6779-5p, hsa-miR-10b-3p, hsa-miR-4797-5p, hsa-miR-4739, hsa-miR-30c-1-3p, hsa-miR-6729-5p, hsa-miR-192-3p, hsa-miR-600, hsa-miR-29b-3p, hsa-miR-181d-5p, hsa-miR-4802-5p, hsa-miR-6134, hsa-miR-6130,
hsa-miR-484, hsa-miR-4803, hsa-miR-95-3p, hsa-miR-4441, hsa-miR-548as-5p, hsa-miR-661, hsa-miR-5589-5p, hsa-miR-203a-5p, hsa-miR-423-5p, hsa-miR-6818-5p, hsa-miR-8069, hsa-miR-6848-3p, hsa-miR-18a-5p, hsa-miR-1193, hsa-miR-582-5p, hsa-miR-603, hsa-miR-1249-5p, hsa-miR-548ak, hsa-miR-6820-3p, hsa-miR-676-5p, hsa-miR-6838-5p, hsa-miR-6884-3p, hsa-miR-4793-3p, hsa-miR-4525, hsa-miR-491-3p,
hsa-miR-5009-3p, hsa-miR-4769-3p, hsa-miR-30e-5p, hsa-miR-93-3p, hsa-miR-6894-5p, hsa-miR-4503, hsa-miR-4665-5p, hsa-miR-4533, hsa-miR-134-5p, hsa-miR-4458, hsa-miR-3609, hsa-miR-520e-3p, hsa-miR-19b-3p, hsa-miR-4789-3p, hsa-miR-653-3p, hsa-miR-3174, hsa-miR-940, hsa-miR-3125, hsa-miR-548ap-5p, hsa-miR-4492, hsa-miR-302e, hsa-miR-33a-3p, hsa-miR-1275, hsa-miR-4497, hsa-miR-4701-3p,
hsa-miR-708-5p, hsa-miR-6736-5p, hsa-miR-19a-3p, hsa-miR-4715-5p, hsa-miR-548k, hsa-miR-155-5p, hsa-miR-944, hsa-miR-523-5p, hsa-miR-6849-3p, hsa-miR-548bb-5p, hsa-miR-5587-5p, hsa-miR-545-5p, hsa-miR-4694-3p, hsa-miR-4434, hsa-miR-548aw, hsa-miR-3126-5p, hsa-miR-4668-5p, hsa-miR-4748, hsa-miR-4668-3p, hsa-miR-637, hsa-miR-378a-5p, hsa-miR-6847-5p, hsa-miR-656-3p, hsa-miR-6747-5p, hsa-miR-1252-5p,
hsa-miR-124-3p, hsa-miR-4691-3p, hsa-miR-324-5p, hsa-miR-4510, hsa-miR-6768-5p, hsa-miR-3163, hsa-miR-15a-5p, hsa-miR-17-5p, hsa-miR-6859-5p, hsa-miR-6885-3p, hsa-miR-6739-5p, hsa-miR-6748-3p, hsa-miR-6762-3p, hsa-miR-9-5p, hsa-let-7e-5p, hsa-miR-1321, hsa-miR-6853-5p, hsa-miR-138-5p, hsa-miR-185-5p, hsa-miR-765, hsa-miR-8083, hsa-miR-6827-3p, hsa-miR-4716-3p, hsa-miR-4483, hsa-miR-10a-5p,
hsa-miR-548c-3p, hsa-miR-3913-5p, hsa-miR-122-5p, hsa-miR-548c-5p, hsa-let-7a-3p, hsa-miR-548ar-5p, hsa-miR-648, hsa-miR-181a-5p, hsa-miR-4262, hsa-miR-3189-5p, hsa-miR-3139, hsa-miR-410-3p, hsa-miR-432-3p, hsa-miR-548h-3p, hsa-miR-4777-5p, hsa-miR-8064, hsa-miR-205-5p, hsa-miR-130a-3p, hsa-miR-887-5p, hsa-miR-5583-3p, hsa-miR-508-5p, hsa-miR-6812-5p, hsa-miR-548w, hsa-miR-202-3p, hsa-miR-574-5p,
hsa-miR-7106-5p, hsa-miR-22-3p, hsa-miR-133a-3p, hsa-miR-548d-3p, hsa-miR-132-3p, hsa-miR-2355-5p, hsa-miR-320a-3p, hsa-miR-8080, hsa-miR-2392, hsa-miR-5000-5p, hsa-miR-541-5p, hsa-miR-6089, hsa-miR-3714, hsa-miR-483-3p, hsa-miR-192-5p, hsa-miR-7977, hsa-miR-142-5p, hsa-miR-369-3p, hsa-miR-875-3p, hsa-miR-4537, hsa-miR-4746-3p, hsa-miR-6511a-5p, hsa-miR-668-3p, hsa-miR-505-3p, hsa-miR-223-5p,
hsa-miR-142-3p, hsa-miR-6870-5p, hsa-miR-6500-3p, hsa-miR-378a-3p, hsa-miR-449a, hsa-miR-563, hsa-miR-6878-5p, hsa-miR-1298-3p, hsa-miR-3940-5p, hsa-miR-6772-3p, hsa-miR-5697, hsa-miR-377-5p, hsa-miR-548h-5p, hsa-miR-610, hsa-miR-548az-5p, hsa-miR-215-5p, hsa-miR-3681-5p, hsa-miR-4676-5p, hsa-miR-4293, hsa-miR-559, hsa-miR-6808-5p, hsa-miR-1278, hsa-miR-3164, hsa-miR-6765-3p, hsa-miR-6875-5p,
hsa-miR-363-3p, hsa-miR-374b-5p, hsa-miR-6127, hsa-miR-590-3p, hsa-miR-1587, hsa-miR-133b, hsa-miR-3689a-3p, hsa-miR-1910-3p, hsa-miR-520c-5p, hsa-miR-302b-3p, hsa-miR-146a-5p, hsa-miR-154-5p, hsa-miR-3170, hsa-miR-4667-5p, hsa-miR-5192, hsa-miR-5692a, hsa-miR-6500-5p, hsa-miR-762, hsa-miR-367-3p, hsa-miR-129-5p, hsa-miR-5703, hsa-miR-27a-3p, hsa-miR-125b-5p, hsa-miR-4270, hsa-miR-3919,
hsa-miR-575, hsa-miR-4311, hsa-miR-5699-3p, hsa-miR-571, hsa-miR-21-5p, hsa-miR-663b, hsa-miR-193a-3p, hsa-miR-891b, hsa-miR-4692, hsa-miR-4646-5p, hsa-miR-1273h-3p, hsa-miR-4691-5p, hsa-miR-3682-5p, hsa-miR-122b-5p, hsa-miR-6762-5p, hsa-miR-4796-3p, hsa-miR-5586-3p, hsa-miR-425-5p, hsa-miR-6868-3p, hsa-miR-383-5p, hsa-miR-3145-5p, hsa-miR-1273h-5p, hsa-miR-548i, hsa-miR-7155-5p, hsa-miR-5087,
hsa-miR-6086, hsa-miR-4644, hsa-miR-3074-5p, hsa-miR-6512-3p, hsa-miR-6720-5p, hsa-miR-1253, hsa-miR-3135a, hsa-miR-6823-3p, hsa-miR-3916, hsa-miR-3713, hsa-miR-6760-5p, hsa-miR-548aa, hsa-miR-3941, hsa-miR-206, hsa-miR-6735-3p, hsa-miR-6501-5p, hsa-miR-4741, hsa-miR-8066, hsa-miR-15b-5p, hsa-miR-4779, hsa-miR-3922-5p, hsa-miR-519b-3p, hsa-miR-191-5p, hsa-miR-4731-5p, hsa-miR-3620-5p,
hsa-miR-454-3p, hsa-miR-548a-5p, hsa-miR-6077, hsa-miR-558, hsa-miR-181b-5p, hsa-miR-2861, hsa-miR-4275, hsa-miR-196a-5p, hsa-miR-548ac, hsa-miR-1257, hsa-miR-4723-5p, hsa-miR-302c-3p, hsa-miR-4464, hsa-miR-6792-3p, hsa-miR-4524a-5p, hsa-let-7i-5p, hsa-miR-6873-5p, hsa-miR-20a-5p, hsa-miR-1915-5p, hsa-miR-365a-3p, hsa-let-7a-5p, hsa-miR-198, hsa-miR-30c-2-3p, hsa-miR-6794-5p, hsa-miR-1236-5p,
hsa-miR-548ap-3p, hsa-miR-7152-5p, hsa-miR-4436a, hsa-miR-548an, hsa-miR-3907, hsa-let-7g-5p, hsa-miR-3122, hsa-miR-101-3p, hsa-miR-519c-3p, hsa-miR-30c-5p, hsa-miR-1200, hsa-miR-18b-5p, hsa-let-7b-5p, hsa-miR-29a-3p, hsa-miR-6508-5p, hsa-miR-4659a-5p, hsa-miR-7112-3p, hsa-miR-30a-5p, hsa-miR-548b-5p, hsa-miR-147a, hsa-miR-8067, hsa-miR-4295, hsa-miR-6132, hsa-miR-4500, hsa-miR-3200-5p,
hsa-miR-5010-3p, hsa-miR-4477a, hsa-miR-3155a, hsa-miR-20b-5p, hsa-miR-10b-5p, hsa-miR-6843-3p, hsa-miR-6129, hsa-miR-342-5p, hsa-miR-3666, hsa-miR-526b-3p, hsa-miR-335-5p, hsa-miR-548g-5p, hsa-miR-224-5p, hsa-miR-513a-5p, hsa-miR-4709-3p, hsa-miR-30b-3p, hsa-miR-548t-3p, hsa-miR-4782-5p, hsa-miR-330-5p, hsa-miR-9500, hsa-miR-3648, hsa-miR-7154-3p, hsa-miR-4446-5p, hsa-miR-32-5p, hsa-miR-548au-5p,
hsa-miR-122b-3p, hsa-miR-145-3p, hsa-miR-1234-3p, hsa-miR-466, hsa-miR-4325, hsa-miR-6792-5p, hsa-miR-3973, hsa-miR-4781-3p, hsa-miR-541-3p, hsa-miR-4517, hsa-miR-30d-5p, hsa-miR-19b-1-5p, hsa-miR-519d-5p, hsa-miR-593-5p, hsa-miR-548ad-5p, hsa-miR-380-5p, hsa-miR-2682-3p, hsa-miR-4804-3p, hsa-miR-3689c, hsa-miR-8085, hsa-miR-655-5p, hsa-miR-6845-5p, hsa-miR-3157-5p, hsa-miR-497-5p, hsa-miR-548bb-3p,
hsa-miR-455-5p, hsa-miR-522-5p, hsa-miR-1199-5p, hsa-miR-302d-3p, hsa-miR-182-5p, hsa-miR-6864-3p, hsa-miR-548ah-5p, hsa-miR-4252, hsa-miR-1299, hsa-miR-518f-5p, hsa-miR-548av-5p, hsa-miR-4261, hsa-miR-548b-3p, hsa-miR-5706, hsa-miR-6828-5p, hsa-miR-4428, hsa-miR-218-5p, hsa-miR-8068, hsa-miR-658, hsa-miR-5572, hsa-miR-6874-5p, hsa-miR-5692c, hsa-let-7a-2-3p, hsa-miR-4465, hsa-miR-34c-5p,
hsa-miR-1277-5p, hsa-miR-548f-5p, hsa-miR-338-3p, hsa-miR-5196-5p, hsa-miR-1243, hsa-miR-3134, hsa-miR-3191-5p, hsa-miR-138-1-3p, hsa-miR-212-3p, hsa-miR-450a-1-3p, hsa-miR-204-3p, hsa-miR-298, hsa-miR-4524a-3p, hsa-miR-6737-5p, hsa-miR-8063, hsa-miR-34b-3p, hsa-miR-548j-5p, hsa-miR-8073, hsa-miR-4735-3p, hsa-miR-373-3p, hsa-miR-4700-5p, hsa-miR-25-5p, hsa-miR-6819-5p, hsa-miR-1255a, hsa-miR-6867-5p,
hsa-miR-3663-5p, hsa-miR-1237-3p, hsa-miR-34a-3p, hsa-miR-21-3p, hsa-miR-608, hsa-miR-4758-3p, hsa-miR-4666a-5p, hsa-miR-758-5p, hsa-miR-1293, hsa-miR-383-3p, hsa-miR-27b-3p, hsa-miR-5590-3p, hsa-miR-30b-5p, hsa-miR-1909-3p, hsa-miR-766-5p, hsa-miR-3173-3p, hsa-miR-181c-5p, hsa-miR-16-5p, hsa-miR-7973, hsa-miR-548n, hsa-miR-3192-5p, hsa-let-7c-5p, hsa-miR-516b-5p, hsa-miR-6722-3p, hsa-miR-6836-5p,
hsa-miR-518d-5p, hsa-miR-6849-5p, hsa-miR-6788-5p, hsa-miR-548ae-5p, hsa-miR-548aq-5p, hsa-miR-3155b, hsa-miR-503-5p, hsa-miR-4747-5p, hsa-miR-4257, hsa-miR-520a-3p, hsa-miR-130b-3p, hsa-miR-339-5p, hsa-miR-593-3p, hsa-miR-214-5p, hsa-miR-323b-3p, hsa-miR-6824-3p, hsa-miR-650, hsa-miR-6505-5p, hsa-miR-548am-5p, hsa-miR-301b-3p, hsa-miR-4487, hsa-miR-548y, hsa-miR-6780a-5p, hsa-miR-148a-3p, hsa-miR-4651,
hsa-miR-4659b-5p, hsa-miR-3148, hsa-miR-5000-3p, hsa-miR-148b-3p, hsa-miR-4709-5p, hsa-miR-744-3p, hsa-miR-490-3p, hsa-miR-877-3p, hsa-miR-526a-5p, hsa-miR-1825, hsa-miR-323a-5p, hsa-miR-98-5p, hsa-miR-6751-3p, hsa-miR-519a-3p, hsa-miR-4719, hsa-miR-382-5p, hsa-miR-3689b-3p, hsa-miR-3691-5p, hsa-miR-665, hsa-let-7f-5p, hsa-miR-548aj-5p, hsa-miR-23b-3p

microRNA set: mitotic cell cycle phase transition (GO:0044772)
